microRNA: mmu-miR-23b-3p
Species: Mus musculus
Database: DIANA-TarBase v9

Targets supported by HITS-CLIP (2756):
Aplp2, Cln8, Prpf4b, Pold1, Surf4, Nr6a1, Pde4dip, Mier3, Rapgef6, Tmod1, P2rx4, Tbk1, Nol11, Eif1, Sh3pxd2b, Fbxo10, Tex261, Fgf2, Rabac1, Edem3, Gm10226, Aldh16a1, Gpr146, Prelid2, Cenpk,
Arrdc3, Dennd5a, Cd320, Itgb1, Cep170, Apc, Cetn3, Fahd1, Wapl, Hspa4, Uba3, Traf3, Mief1, Pptc7, Rpap3, Ttc3, Acsl1, Atp11b, Ahctf1, Myh9, Cxxc1, Mrpl16, Coxfa4, Ndufb6, Celf1,
Ptprj, Ldlr, Srebf2, Rbm39, Ube2k, Isoc1, Foxk1, Mapk1, Akap7, Macroh2a1, Ndfip2, Btf3, Grb2, Scp2, Slc25a11, Gpcpd1, Mat2b, Sorbs3, Mrpl58, Ints4, Chic1, Psmd8, Ptger4, Bicral, Ftsj3,
Pcnx1, Lrrc10, Qser1, Kif16b, Skap2, Med1, Cryz, Myo1e, Ccdc69, Map3k20, Sirt7, Ehd3, Srpk2, Nrdc, Zmym4, Cul2, Zfp39, Senp3, Thnsl2, Atp6v0a2, Irf2bp2, Crip2, Rnf13, Heatr5b, Tm9sf3,
Gpbp1, Zfp626, Bcap31, Ints6l, Xrcc4, Usp45, Acvr1, Fubp3, Nup210l, Chmp1b, Hnrnpab, Slc2a1, Agt, Tfpi, Zfp292, Zdbf2, Kif23, Gls2, Mysm1, Aco2, Comt, Trim37, Vldlr, Hdgfl3, Garem1,
Zfp955b, Inpp5a, Nabp1, Vamp8, Vwa8, Cpne1, Polr1a, Appbp2, Mfhas1, Cbl, Nlrc5, Nif3l1, Pdgfa, Acss2, Faf1, Lypla1, Nt5e, Phka2, Fmr1, Gcn1, Atp6v1h, Ubap2l, Tcaim, Kdm4b, Dcbld2,
Rnf138, Fuca2, Rps19bp1, Tep1, Zfp91, Trim23, Uroc1, Ddx39a, Actl6a, Rnf19a, Tia1, Ccng1, H1f5, Dusp16, Rnf167, Ktn1, Tmsb10, Slc37a3, Slc35d2, Sdc3, Stk25, Ppargc1b, Dhx15, Ufm1, Mast2,
Zbtb44, Ankra2, Myom2, Lrpprc, Zfp72, Trim24, Zfp40, Gm49339, Hook2, Paip1, Metap2, Ogfod2, Ptk2b, Stambp, Zscan12, Rap1b, Rbm24, Aggf1, Tet3, Pygm, Glyr1, Serpinb6b, Atp1b3, Igf1, Pi4kb,
Tspan3, Lman2, Eif2s1, Anapc4, Map4k4, Pcgf3, Pals2, Sptlc1, Slc10a1, Ankrd6, Sipa1l1, Mau2, Tnpo1, Acot12, Nr2c1, Sec16a, Ddx11, Klb, Usp24, Hinfp, Ranbp2, Nsd3, Fbxo32, Slc16a2, Xpo6,
Cops2, Col4a1, Smc5, Trp53inp1, Nsd1, Luzp1, Csgalnact2, Bzw1, Ube2d1, Ubxn7, Gng12, Efna1, Zfp106, Rragd, Gatad2a, Atad5, Gpt2, Eno1, Gigyf2, Cdk16, Tfam, Dpp4, Tmem65, Cebpz, Gulo,
Fkbp1a, Fyco1, Fiz1, Sec23ip, Alcam, Atr, Pknox1, Sh3bgrl, Ezh2, Tcp11l2, Nop14, Pnpla8, Lrp5, Ankrd49, Exoc6, Dag1, Eid1, Mdh1, Tmem67, Sms, Anln, Chmp1b2, Vps45, Lxn, Cramp1,
Igf1r, Nup205, Zfp800, Pofut4, Zfp7, Rapgef2, Fam8a1, Eif5, Gfi1, Rnf111, Safb, Uqcrc2, Tab2, Sema7a, Pnisr, Tgfbr2, Fbxo30, Zfp810, Ppp4r3b, Cenpf, Hic1, Paqr9, Retreg3, Xrn2, Rlim,
Eef1e1, Cbx8, Ppp2r5e, Cdc42ep3, Clcn3, Stx17, Sdcbp, Plekha3, Lamp2, Trim12c, Sars1, Pik3ca, Ptch1, Atxn1, Mapkapk2, Specc1, Manf, Msl2, Ca8, Dock4, Atrx, Dnmt1, Ubl3, Ivns1abp, Lims1,
Cd200, Rnf213, Tial1, Atf7ip, Dhx9, Parp8, Micu3, Pstpip1, Bcas2, Sv2a, Cutc, Efr3a, Tle4, Crebrf, D17H6S53E, Rnf4, Tsr1, Corin, Maf, Cpsf3, Golgb1, Ss18, Fam168b, Clec2d, Senp2,
Mtrex, 2610021A01Rik, Tango2, Lrrc40, Hnrnpr, Yipf4, Rbms1, Usp33, Utp18, Hacd3, Ap5m1, Togaram1, Snrnp200, Zfp11, Ralgds, Manba, Ak6, Mterf3, Ube3a, Tkt, Pak2, Chmp5, Pcm1, Zfp446, Zfp326,
Sec23b, Mettl26, Pja2, Pkdcc, Zfp148, Frat1, Sash1, Tmem259, 4930453N24Rik, Gbp2, Tanc2, Brca2, Nipbl, Clptm1l, Tnnt2, Tcf20, Pgrmc1, Chordc1, Zfp935, Rsad2, Dram2, Trap1, Cipc, Pklr, Bsg,
Rps6kb1, Ncoa6, Elavl1, Zfp35, Ndc80, Il4i1, Gpr174, Zfp971, Map3k8, Hdlbp, Fas, Ppp1r12a, Mthfd1l, Kpna3, Tgfbr3, Hp, Mtf2, Dnajc3, Tti1, Nfxl1, Uhmk1, Decr1, Nfx1, Zfp937, Wee1,
Atp6ap1, Dnajc5, Lonp2, Ube2w, Adar, Wdr81, Ifng, Sar1b, Sgk1, Son, Egfr, Pid1, Ro60, Inpp5f, Asb10, Ndufv1, Ints2, Arnt, Crlf3, Tbc1d4, Dhdh, Tgoln1, Rbl1, Knl1, Itgb5,
Wasf2, Hp1bp3, Hgfac, Lpgat1, Pip4k2c, Cdc50a, Rad51d, Ppp3cb, Chp1, Magi3, Zfp871, Extl3, Ppp2cb, Zfp521, Lcor, Nbr1, Fnbp1, Pam, Cyba, Arhgap11a, Cars1, Ddi2, Nipal3, Slc38a2, Itm2b,
Cript, Obscn, Ucp2, Flnb, Rabggtb, Tmed5, Ctnnal1, Ppid, Cyp2c23, Hsph1, Cdk6, Rap2b, Acaa2, Dlat, Vps4b, Nsl1, Prr11, Cldnd1, P2ry1, Cops7a, Rad50, Nop56, Phf12, Mms19, Dab2,
Ctsz, Ppp3r1, Gapvd1, Rhbdd1, Stxbp5, Emc1, Mtrr, Cyp4v3, Inpp4b, Mrps27, L3mbtl2, Atp5mj, Klk8, Sema4d, Cep19, Tlr4, Lrch3, Lrba, Zfp101, Irf9, Dlst, Wfikkn2, Btg1, Lnpep, Pigc,
Zfp217, Eif4a2, Fkbp14, Mrpl43, Prodh, Ncald, Cd81, Rbm6, Serhl, Kdr, Pex5, Ddx52, Glg1, Ptp4a2, Gm12258, Kif5b, Akap10, Sec14l1, Zeb1, Zfp280d, Tubgcp6, Ptgr2, Gxylt1, Dnajc13, Ssh2,
Brd10, Mgarp, Zfp639, Atxn3, Mcl1, Nfatc3, Calu, Dnajc24, Fyttd1, Plg, Zfp775, Prdm1, Mis18bp1, Stx12, Nck1, Rnh1, Dyrk2, Ptpn9, Ppif, Arf3, Gmps, Med18, Lilrb4b, Alkbh8, Tgif2,
Furin, Zfp451, Cd274, Tnfaip1, Atad1, Smim15, Ces1d, Manea, Frmd4b, Ipo4, Bhmt2, Clasp2, Pax5, Uba6, Dnajc8, Rsbn1, Dsc2, St6gal1, Brd4, Cdca4, Khsrp, Cwf19l2, Zfp189, Rab5if, Kmo,
Arap2, Itch, Shcbp1, Rassf1, Lipt1, Aff3, Stt3b, Ruvbl2, Kdm3b, Ddx1, Gpalpp1, Zc3h12c, Plau, Exoc2, Kif1b, Tor1a, Il21r, Ibtk, Ccdc43, Acss1, Anxa6, Mcm7, Hnrnpul2, Epb41l2, Mycbp2,
Slc12a2, Elk3, Tns3, Tdp1, Txnrd1, Prkca, Tbc1d30, Mgat1, Macf1, Rac2, Rbpms2, Wnk1, Themis, Nudt7, Hsd17b7, Faah, Adipor2, Lrp6, Ncapd3, Dip2c, Sdc4, Srsf7, Spacdr, Klhl28, Tmem115,
Zfp87, Lrif1, 1110002E22Rik, Ptdss2, Adam17, Glrx2, Tle3, Mapre1, Dcbld1, Sucla2, Map4, Dnaja2, Derl1, Zbtb34, Stk38l, Zfp367, Hmgcs1, Rnf146, Uhrf2, Fam98c, Cdc73, Glod4, Stag1, Ythdf1, Wdr1,
Scaf11, Cndp2, Tars3, Copb2, Senp6, Vac14, Polr1d, Ywhag, Pkn1, Ctnnb1, Edc3, Ubb, Cflar, Strn, Jag1, Jmjd1c, Stag2, Rgs5, Caprin1, Dnajc15, Rsrc1, Mpi, Atf2, Emp1, Frs2,
Cdc42, Ces2a, Crot, Cd164, Zfp386, Scyl2, Sptan1, Psap, Acap1, Ube2r2, Zfp62, Brms1l, Sqstm1, Aff4, Strip2, Cecr2, Mzt2, Ipo8, Rnf144a, Rngtt, Mthfd1, Atg12, Fxr2, Zmym2, Lpp,
Ahcyl2, Errfi1, Def8, Melk, Trio, Plekha2, Hyal2, Ugt1a7c, Rmnd5a, Cnot4, Ces3b, Lpin1, Yap1, Ash1l, Pfkl, Ppil2, Itpk1, Igf2, Zfp953, Skic2, Zfp941, Ginm1, Irgm1, Pfkm, Acin1,
Hsp90b1, Slc26a1, Rbm25, Ptpn4, Aopep, Uso1, Nub1, Csrp3, Trp53bp1, Pik3cg, Polr2a, Aldh1l1, Synj1, Arhgap19, Stam2, Dld, Ndufs4, Utp20, Cggbp1, Nap1l4, Nktr, Zfp420, Gbe1, Ppp2r1a, Arl15,
Kbtbd2, Aldh1a1, Grk2, Fbxo21, Cdk19, Nab1, Fastkd2, Itga4, Samd8, Emb, Zmynd19, Ankrd12, Pcx, Thap11, Agl, Zfp53, Sf3b2, Rabgef1, Coro1a, Hint3, Mpdz, Lss, Ssbp2, Pigs, Hjurp,
Bbip1, Rasa2, Selenoi, Lime1, Lamc1, Bltp2, Rora, Tmed9, Ets2, Zc3hc1, Abcb11, Pcf11, Nsmaf, Ppp1cb, Ttpal, Rmp24, Iqgap1, Hk2, P2ry10, Hikeshi, Itih2, Map2k5, Mdn1, Slf1, Yipf6,
Tox, Phip, Zzef1, Snx5, Smpd2, Brwd3, Slc39a10, Nkiras1, Herc2, Zfp664, Vps13b, C2cd3, Xylt2, Ddx21, Cpsf1, Apex1, Gnai2, Slc25a4, Pcmtd1, Ralgapb, Hace1, Nt5dc3, Sorbs2, Herc1, Cp,
Ufl1, Ksr1, Mib1, Ube3c, Gm49368, Ankrd27, Selenoo, Cd302, Bahd1, Plpbp, Trafd1, Psmd2, Vps13a, Dbr1, Dolpp1, Abca1, Egr1, Atl3, Mtmr3, Zfp512b, Primpol, Chtf8, St8sia1, Yif1b, Keg1,
Tlr1, Gcc1, Gna11, Stat5b, P2rx7, Srfbp1, Eif4ebp2, Ubqln4, Crebbp, Pcbp2, Pfdn5, A430033K04Rik, Rad17, Wdfy3, Mphosph9, Aco1, Smcr8, Kpnb1, Cyp2e1, Kdm1a, Marchf6, Rcor1, Cep85, Nexn, Smc3,
Ahnak, Pik3cb, Tmem143, Loxl1, Yod1, Sptbn1, Ino80d, Decr2, Tab3, Dusp5, Eed, Blm, Uba5, Tpp2, Tmprss6, Ecpas, Pmpcb, Egr3, Slc30a7, Capn1, Itgb1bp2, Tiparp, Dcp1a, Dek, Ssr3,
Hbp1, Zfp709, Sik1, Elmo1, Arl5a, Zfp458, Bicd2, Rasa1, Tlr7, Gnb1, Slamf7, Dpyd, Rock1, Sgpp1, Grk6, Orm1, Itih3, Nek7, Cav2, Pitpna, Hapstr1, Krr1, Ubr4, Piga, Kank1,
Maml2, Ugt2b1, Zfp85, Kdm6a, Flt1, Babam2, Dnajb9, Dbt, Ptchd1, Fstl1, Zfp870, Ehmt2, Hspa9, Nr3c1, Tmpo, Trim56, Rbbp6, Pias1, Lonp1, Gadd45a, Dffa, Rap2a, Aldh18a1, Mfn1, Patz1,
Dennd1a, Ankle2, Pot1b, Sh2d3c, Srgap2, Nadk2, E2f3, Rars2, Papola, Mtdh, Prrc2b, Tsn, Adnp, Dennd2b, Odf2l, Slc25a25, Eif3m, Nav2, Ppp1r15b, Rab39b, Them4, Mob1b, Coa5, Map3k2, Ubfd1,
Tnpo2, Dcaf1, Ehmt1, Rpl8, Atxn7, Setx, Cbfb, Bbx, Dennd4a, Tpd52l2, Sema4g, Sema4c, Ccng2, Man1a, Top2a, Psip1, Rptor, Fam3c, Wls, Tram1, Fbxl20, Hltf, Trpm7, Gpbp1l1, Lemd3,
Edrf1, Atp8b4, Setd2, Srsf4, Vim, Taf1d, Kank2, Slc1a1, Arhgef2, Tsku, Prrc2c, Top1, Elp1, Cpne3, Snx1, Suco, Wdr26, Polr3a, Ppp1r13b, Nuak2, Eps15, Pkn2, Zfp90, Col1a1, Bltp1,
Tln1, Chfr, Csf1, Sntb2, C8b, Pde4b, Mypn, Mrc1, Zfp655, Hs3st3b1, Dgkq, Tfrc, Serinc5, Fam120a, Aldh7a1, Snrpc, Fermt3, Zdhhc7, Pkd1, Vps39, Jarid2, Ptprb, Pten, Bclaf1, Ncapd2,
Cct8, Scd2, Grtp1, Ptpra, Kctd9, Narf, Slc72a1, Igfbp3, Vhl, Lgals8, Tsc22d2, Arhgap26, Zfr, Abcb7, Mga, Ubr5, Bard1, Trub1, Zdhhc3, Eif3b, Prmt6, Slc6a6, Pcbd2, B3galnt1, Dbf4,
Csf1r, Irf4, Ppp2r1b, Slc29a3, Lpxn, Rgs16, Dpep1, Ctcf, Prpf4, Tns1, Nufip1, Chd8, Hpgds, Cnn3, Bckdhb, Prkcd, Anapc1, Rest, Usp5, Ift80, Adprhl1, Trim33, Lsm1, Syncrip, Plxna1,
Kctd1, Dipk2a, Zfp770, Rap1gds1, Ctsl, Kcnq5, Pabir1, Ccnd2, Kdm5b, Dido1, Nbas, Pum3, Kdm7a, Fgd4, Slc35b4, Ppp1r3b, Zfp820, Rufy2, Inpp5b, Dapk3, Zscan2, Gjb1, Gprin3, Ubac1, Spry2,
Dnase1l1, Isoc2a, Nin, Utp14b, Rprd2, Stx8, Dtd2, Ugt2b34, Cd2ap, Rnf217, Snx18, G3bp1, Pcbp3, Ppip5k2, Nol4l, Coro1c, Hk1, Tmed7, Frg1, Nfs1, Mt3, Clip1, Nucks1, Zfp846, Cyp27a1,
Hnrnpd, Zcchc10, Ikzf3, Nr4a1, Myo6, Arl8b, Ubr3, Rtn3, Inpp1, Tet1, Itsn2, Snx9, Ep400, Fryl, Klhl15, Qki, Lrrc58, Zfp354c, Ankhd1, Tbcb, Ncor1, Hif1a, H2-Q10, Tmem87a, Bmpr1a,
Zfp729b, Gnpat, Vps37a, Tbck, Btaf1, Cab39, Apbb1ip, Dr1, Plxnc1, Zdhhc17, Cblb, Tmem260, Zfp758, Midn, Elp2, Shfl, Cand2, Pafah1b1, Selenop, Smad4, Ccnl2, Txnip, Gnl1, Slc27a5, Ifi207,
Rspry1, Usp53, Tsc22d3, Virma, Jdp2, Bcat2, Tcap, Asb3, Rev1, Pan3, Samsn1, Ncoa2, Arid5b, Zbtb41, Cdc27, Rhoq, Niban2, Mov10, Blcap, Txndc16, Txk, Usp37, Nln, Msrb1, Gdi1,
Slc9a1, Ndufb7, Nr1h4, Zfp938, Pitpnc1, Dot1l, Smu1, Arap1, Vti1b, Zfand6, Spata13, Tor1aip2, Qsox1, Ubn2, Ints7, Lias, Cct3, Copz1, Kmt2e, Pex26, G3bp2, Hacd2, Ggnbp2, Rbbp7, Eif2ak3,
Naa40, Glyctk, Dgke, Abtb2, Clasp1, Actr3, Ssr4, Ube2d3, Sox6, Phf8, Ccdc186, Rras2, Cyp2c70, Il7r, Zfp622, Acad10, Fgl2, Ddx3y, Zfp462, Mnat1, Jade3, Atg9a, Cep85l, Pdk4, Twf1,
Btbd9, Mttp, 9530068E07Rik, Spopl, Ccdc126, Colgalt1, Myb, Eif3a, Usp48, Myo1f, Pde7a, Csnk2a2, Ndrg2, Kif20b, Kpna1, Eef2, Phyh, Acsl4, Purb, Rtcb, Larp1b, Ambp, Cish, Rc3h1, Zfp607a,
Ero1a, Bmp5, Lmtk2, Srpk1, Atg2b, Lrch4, Agpat3, Bbs12, Dock11, Paics, Lmnb1, Zfp748, Hmox1, Fbxl5, Gucy1a1, Zxdc, Adgra3, Wipf1, Zfp273, Jak2, Prkar1a, Neb, Cap1, Man1a2, Plcl2,
Rab22a, Ccnt2, Supt16, Cep72, Slmap, Itih4, Ankrd13c, Mettl9, Uox, Ppm1a, Eprs1, Gbp7, Kif2a, Dpp9, Ccdc47, Copa, Arpc1a, Mtor, Plaa, Pmm2, Samhd1, Prkab2, Homer1, Tat, Rnf20,
Btbd2, Zfp830, Zfyve21, Vsir, Tmem245, Huwe1, Ankrd28, Pik3c2a, Spty2d1, Fam222b, Mindy1, Sat1, Bptf, Sec24a, Ppp1r8, Ndst1, Trib1, Bri3bp, Nfe2l2, Tstd2, Ids, Sec22a, Dync1li2, Scarb2, Il4ra,
Mpzl3, Krit1, Cdk13, Cox4i1, Mios, Tspan14, Qrich1, Wac, Hycc2, Xpr1, Ndufs3, 4930503L19Rik, Hif1an, Hook1, Aebp2, Tes, Rapgef5, Ist1, Zfp280c, Cpd, Pip4k2b, Zfp60, Atad2b, Fnta, Setd5,
Ilk, Zfp759, Zfp54, Hps4, Col14a1, Ube2s, Cd47, Prpf6, Ak2, Actg1, B4galt6, Dhx30, Mex3c, Slc31a1, Cxadr, Zfp408, Fkbp8, Ark2n, Idh3b, Med14, S1pr2, Ifi206, Iigp1, Ripk2, Gfra1,
Akirin1, Nme1, Tnrc6b, Necap2, Atp11a, Oasl1, S100a1, Tsnax, Naa35, Plekha5, Dync1h1, Srgn, Ppwd1, Zfp1007, Bhlhe40, Cnst, Lnx2, Amotl2, Zfp608, Fip1l1, Iqsec1, Ddx10, Ilf2, Pnpla2, Rsbn1l,
Ttc39b, Tmem170b, Tfpi2, Itga3, Abcc1, Mturn, Zfp322a, Esco1, Ocrl, Bach2, Armc8, Stim2, Lpar1, Ago3, Tbc1d14, Cep350, Ralgapa2, Nudt3, Rasgrp1, Dock8, Zzz3, Ptgr3, Celf2, Rreb1, Ski,
Pgm1, Sft2d1, Arrb1, Rnf214, Slc30a5, Rasal3, Dhx40, Cnn2, Rpn1, B230219D22Rik, Neurl2, Ranbp6, Art4, Mynn, Als2, Zbtb24, Pml, Kremen1, Cpeb4, Inip, Neu1, Spred3, F13b, Igfbp1, Pvr,
Ankrd13a, Zdhhc8, Shmt1, Cds2, Zfp740, Zbtb37, Wdr48, Kpna4, Eea1, Actr10, Itpr1, Actr2, Smim7, Klf15, Mtf1, Dph6, Raly, G6pdx, Cdk17, Picalm, Vps53, Neo1, Mrps30, Zyx, Hdac7,
Spry1, Pfkfb2, Zap70, Relch, Afdn, Zfp738, Nfkb1, Washc4, Zc3h4, Zfp518a, Npat, Tmtc2, Galt, Mtx2, Acat1, Klhl24, Casp7, Reep5, Hsd17b10, Mtmr12, Pmaip1, Mfn2, Pskh1, Paxbp1, Tek,
Tent5a, Wdfy1, Fyn, mt-Nd1, Clpx, Slc17a5, Pias3, Vps26a, Zfp579, Sphk2, Aadac, Tsc22d1, Nasp, Prdm4, Tnfsf4, Crybg1, Ap1s2, Rbm33, Pura, Smarcc2, Extl2, Gabpa, Lmo2, AI837181, Htt,
Pde3b, Naa50, P2ry10b, Ccdc117, Zmym3, Xpo5, Acox1, Acta2, Tasl, Spdl1, Dmwd, Pzp2, Tnrc6a, Mrpl1, Mff, Slc20a1, Unc45b, Hjv, Otud4, Cnbp, Kat6a, Ranbp9, Fam149a, Prkx, Lgals3bp,
Dpys, Ttc7b, Fut4, Svil, Lrp1, Arf5, Mapk8ip3, Clk2, Ttn, Pgap4, Ssx2ip, Abhd17b, Chtf18, Dock10, Mcm3, Fkbp4, Ctbp1, Mix23, Nol6, Ifngr2, Smarca5, Ascc3, Cep192, Gm57857, Kmt2c,
Rps3, Golph3l, Srgap3, Far1, Ssbp1, Cyp2c29, Slc17a6, Kctd5, Nisch, Itih1, Lpl, Psmc5, Copg1, Dhx38, Cog3, Supt20, Psma6, Zfp141, Tnrc6c, Hnrnpdl, Gsr, Abat, Adh5, G2e3, Gja1,
Zfp677, Rbl2, Gnas, Wdr59, Habp2, Cxcl12, Ptprd, Cfh, Rsf1, Sesn3, Tdp2, Eomes, Bpnt2, Pim3, Stat6, Bmp2k, Ca4, Ugt2b5, Eif5b, Dars1, Arid3b, Hnrnpm, Tnfaip3, Anxa11, Sec24c,
Ncf4, Ikzf4, Tbcd, Ccl22, Pdik1l, Hbs1l, Gadd45g, Nsrp1, Cul5, Ube2q2, Slc7a2, Mbtps2, Bag6, Zfp97, Sp3, Crybg3, Alkbh5, Ipo7, Art1, Xiap, Rbm41, Tut7, Naa15, Zbed6, Ubr2,
Slc25a1, Elovl3, Siah2, Slc23a2, Paip2, Snd1, Ncaph2, Rfx3, Timm8b, S2bpcox16, Casp3, Zfp74, Smc2, Fbxo11, Arfip1, Il6st, Ncapg, Tob1, Snap23, Slc6a8, Arhgdia, Siglec1, Scly, U2surp, Rab35,
Setdb1, Tlk2, Yars1, Sympk, Prkcb, Etnppl, Plin2, Wdr47, Ppp1r3c, Foxm1, Nus1, Stk35, Pigq, Ttk, Ptbp3, Nedd9, Blnk, Zfp760, Tbl1xr1, Nup62, Usp34, Apaf1, Wrnip1, Pipox, Eme2,
Rdx, Zfp652, Inpp5d, Trak2, Tgfbr1, Vps35, Lsm8, C330018D20Rik, Pi4ka, Nlrx1, Spata6, Eif4g2, Taf4, Mcc, Trps1, Rab32, Prpf8, Cadm1, Auh, Deptor, Epn2, Hpf1, Homez, Cops7b, Fbxl18,
Cdh23, Zscan22, Ube2f, Gabpb2, Edem1, Pck1, Myh10, Pros1, Atosa, Srrm1, Zbtb35, Tra2b, Zfp874a, Nf1, Ncoa1, Hdac4, Fbxw7, Stard7, Malt1, Zfp507, Slfn1, Shisa5, Parp12, Trappc4, R3hdm1,
Rdh13, Pakap, Snx17, Ece1, Nrn1, Kdm5a, Sppl3, Arf4, Sp100, Smchd1, Bmpr2, Cbs, Tbc1d9, Basp1, Exoc1, Arid4a, Cd28, Nlrp1b, Ell2, Btla, Dmxl1, Psph, Ergic2, Ptpn2, Clec12a,
Akap1, F2rl2, Zfp595, Baz2b, Mef2a, Cps1, Upf1, Bnip2, Raph1, Rraga, Rrm1, Slc36a4, Prelid1, Txnrd2, Prkra, Gna13, Psmd6, Rnf38, Gnl2, Litaf, Map3k12, Atp6v1d, Ptpn22, Kmt2d, Gpm6b,
Zmynd11, Zfp644, Nelfb, Ddx60, Pigr, Rlf, Enc1, Szt2, C1ra, Slc37a2, Zfhx3, Zfp52, Sys1, Ilrun, Arl6ip1, Ddx3x, Arel1, Spag9, Csnk1g3, Utrn, Stip1, Usp6nl, Tnik, Hacl1, C4bp,
Mrpl32, Ippk, Tenm3, Zkscan1, Hipk3, Ube2o, Rab1a, Hibadh, Cdadc1, Cyfip1, Mis12, Elf2, Psmb9, Ltn1, Ikzf1, Bub1, Glipr2, Urb2, Clint1, Ap4e1, Psmd13, Map4k3, Smim10l1, Marchf7, Klhl18,
Ociad1, Adam10, Atf6, Wipf2, St3gal1, Znhit2, Rgs1, Wdr35, Psmd11, Zkscan14, Zfp512, Tnks, Gtpbp1, Zmiz1, Med9, Slc9a6, Hectd1, Adam19, Zwint, Srbd1, Rab2a, Dop1a, Ly9, Kdm5c, Ccm2,
Baz2a, Mtus1, Pdxp, Metap1, Tab1, Larp4b, Herpud2, Kat2a, S1pr1, Lcp2, Maz, Akap9, Zfp516, Tapt1, Ccdc141, Hgs, Wnk2, Ulbp1, Xkr8, Fbxo3, Zfp317, Wdr7, Strn3, Tbl1x, Zranb3,
Hgf, Gnl3, Kbtbd6, Gin1, Mrpl35, Tbc1d15, Cfdp1, Cs, Arhgap42, Gramd1c, Idh1, Zbtb18, Prdm2, Daam1, Pou5f2, Cnot1, Kbtbd4, Samtor, Zmat2, Atp2b1, Sppl2a, Trim8, Fmnl2, Asxl1, Aifm2,
Ganab, Adi1, Arhgef40, Vdac2, Sla, Kat5, Fyb1, Zbtb16, Rpp30, Pcp4l1, Hilpda, Zhx3, Oxa1l, Spg11, Slc10a2, Slc16a10, Tbc1d1, Zfp445, Myo1g, Man1b1, Nup98, Smarca4, Msmo1, Alpk2, Atm,
Ints9, Atp5f1a, Esrrg, Zfp282, Clcn7, Zfp281, Actb, Arhgap10, Trim39, Oplah, Arhgap5, Zscan20, Phc3, Ammecr1l, Senp7, Pias2, Ric1, Ccdc6, Rab18, Pdk1, Pdia6, Gdap2, Pkm, Ap2b1, Csnk1g1,
Tmem131l, Tasor2, Klf3, Peak1, Zc3h15, Kansl1, Rbm18, Kif20a, Med12, Zfyve1, Rictor, Prdx2, Ostm1, Pola1, Seh1l, Zc3h7b, Rtn4, Hmmr, Cers2, Pogz, Cobll1, Vkorc1, E130308A19Rik, Sh3gl3, Casd1,
Atp8b1, Nr2c2, Fbxo38, Phf5a, Mblac2, Erap1, Camk2d, Lyar, Acsl3, Hnrnpu, Ddx6, Flna, Apob, Zfyve16, Ap3m1, Ddhd2, Xpo1, Mcm4, Cnpy2, Ehbp1l1, Klhl2, Csde1, Rnf152, Npc2, Hat1,
Hmgcs2, Ppp1r16b, Pdia3, Pdpr, Mcfd2, Med13, Stau1, Atxn7l3b, Tmem164, Tmem19, Fbrsl1, Foxred1, Khdc4, Cisd1, Map1a, Zmym5, Serpine1, Zcchc2, Srsf3, Mllt10, Fem1b, Arid1a, Il17ra, Zfp26, Crnkl1,
Cpsf6, Srsf6, Ahcyl1, Taf5, Trrap, Shprh, Asph, Zfp961, Pip4p2, Atp6v1e1, Prep, Aqr, Dennd1b, Ywhae, Dpysl2, Gls, 9930111J21Rik2, Galnt1, Zw10, Parp14, Plekhf2, Uty, Haus3, Rad54l2, Ap3d1,
Jmy, Resf1, Arpc2, Vamp4, Nedd1, Ube2h, Phb2, Taok2, Cul3, Zfp395, Aldh6a1, Thoc2, Rbm17, Zfp266, Tnfrsf11a, Dcps, Slc5a3, Pou2f1, Map2k7, Cat, Tusc3, Nectin1, Arih1, Srrm2, Brwd1,
Magoh, C1qtnf9, Cr1l, Gnpda1, Esyt1, B4galt1, Gzf1, Nufip2, L1cam, Epc1, Net1, Tpp1, Gdi2, Vps16, Zer1, Msn, AW146154, Yipf2, Engase, Trappc8, Stk38, BC004004, Ms4a4b, Zranb2, Lrp2,
Dcaf7, Sephs2, Zfp157, Tmem183a, Bzw2, Bet1, Usp4, E2f7, Knop1, Slc25a36, Pdpk1, Adamts6, Peli1, Dlg1, Dock2, Dcaf11, Crk, Phf3, Ugt2b35, Fus, Siae, Pip5k1b, Mtfp1, H4c14, Map3k1,
Reck, Agbl5, Smad3, Acap2, Taf15, Akr1c6, Mindy2, Znrf3, Wars1, Slc25a16, Cnot9, Cux1, Tmem64, Sec24b, Anp32a, Rbx1, Cxcr4, Uggt1, N4bp2, Ppm1h, Nae1, Klhdc10, Nme1-nme2, Pdgfd, Zfp788,
Rif1, Nipsnap1, Ppig, Hc, Dgkz, Rfx7, Dusp6, Fastkd1, Vmp1, Brd7, Peg3, Syne2, Tusc2, Secisbp2, Fgd6, Crem, Gnai3, Ptprc, Cttnbp2nl, Tent5c, Tax1bp1, Ryr2, Rc3h2, Phf6, Arid4b,
Ppm1d, Afap1, Ap1b1, Cnot7, Cpt1a, Cand1, Zfp983, Slc38a9, Csnk1d, Oxr1, Psmc2, Flnc, Arl5b, Mettl14, Tmem127, Rcn1, Zfp933, Agps, Ptafr, Eif4b, Nucb2, Lyst, Wdr33, Tnfrsf9, Cog4,
Agpat5, Erbb3, Hsdl2, Calcrl, Ap3b1, Asap1, Crip1, Tef, Rnasel, Zfp260, Prpf40a, Irs2, Slc35e2, Man2a1, Kdm4a, Tuba4a, Hsf2bp, Ufd1, Sesn1, Lifr, Gm37240, Ndrg1, Ccnl1, Gclc, Tlk1,
Prdm10, Pde12, Sacs, Abhd18, Cnot6, Rab43, Pom121, Yme1l1, Otub1, Tgm2, 1810055G02Rik, Cert1, C9, Pcyox1, Satb1, Qars1, Zfp850, Zfp606, 3425401B19Rik, Sirpa, Clcn5, Mllt6, Nfkb2, Ak1, Pip4k2a,
Steap4, Dennd11, Canx, Epb41, Nhp2, Scaf4, Sulf2, Cldn12, Ccnc, Entpd5, Ugt2a3, Ccne2, Marcks, Arpc5, Cdca2, M6pr, Tmem170, Taok1, Ikzf5, Zbtb6, Gars1, Sh3pxd2a, Dync1li1, Gbf1, Heatr3,
N4bp2l2, Mbtd1, Zfp638, Klf2, Zfp777, Psmg1, Iftap, Helz, Slc25a3, Eefsec, Adora2a, Rab14, Dnmt3a, Ndufa3, Pdcd6ip, Mtmr1, Irf1, Slc26a2, Erlin2, Pkp4, Ppil3, Dhtkd1, Cbx5, Fem1c, Atp9b,
Zyg11b, Birc6, Clk3, Cfl2, Zfp65, Trappc2l, Tmbim1, Mindy3, Zfx, Clta, Tmem222, Zfp959, Vcpip1, Nsd2, Cacna2d1, Hmbox1, Srp72, Dgkd, Trmt2a, Opa1, Traf1, Swi5, Slc7a1, Ctnna1, Gzmb,
Trim28, Rdh14, Plagl2, Atp8a1, Csf2rb, Frrs1, Rpain, Nup107, Cnot6l, Nrip1, Igfbp2, Zfp334, Zfp429, Clk1, Slc38a1, Ptpn3, Trip12, Pold2, Smyd2, Tet2, Zfp455, Iars2, Ankrd52, Pqbp1, Zfp120,
Aunip, Tbc1d13, 5730409E04Rik, Gatad2b, Arhgap12, Arhgap35, Abhd6, Dtl, Marchf8, Cltc, Inhba, Apoa1, Meis2, Obi1, Lrg1, Cept1, Cd2bp2, Psmd10, Slc25a19, 1700066M21Rik, Nup153, Ctnnd1, Ube2m, 5730455P16Rik, Etnk1,
Gk, Zfp58, Perp, Atxn7l3, Lmbrd1, Sirt1, Acadm, Tut4, Gramd1b, Osbpl8, Pef1, Setd1b, Slc4a7, Afap1l1, Pa2g4, Abhd2, Proz, Prr14l, Wsb1, Stard5, Sardh, Ghitm, Ccdc127, Mmut, Ppp6r3,
Notch2, Kbtbd3, Hsp90ab1, Cluh, Zbtb11, Mcts2, Mier2, Pabir2, Ccnd1, Wbp2, Pbrm1, Usp2, Ccnt1, Crhr2, Zfp729a, Hspa4l, Scyl1, Ank, Kmt2a, Eif2a, Sbno1, Rab33b, Etnk2, Inpp4a, Miga2,
Hipk1, Zfp763, Zbtb40, Retreg2, Adam9, Cyp3a11, Pum1, Arhgap21, Ppa2, Zfp667, Rbm28, Insr, Zfp995, Satb2, Eif4a1, Crim1, Zmiz2, Zbtb9, Swap70, Rap1a, Zcchc7, Cbr4, Tm9sf1, Lax1, Filip1l,
Vcl, Zbtb7a, Lamp1, Ccdc88a, Fh1, Msi2, Gsk3b, Cnot8, Rnf43, Msl3, Foxo3, Zeb2, Wdr37, Gm45871, Fn1, Itgal, Aars2, Abi2, Epas1, Agmat, Igsf8, Itgb7, Ipmk, Smad5, Rab8a,
Fam117b, Itk, Zfp654, AI987944, Plec, Prkacb, Camsap2, Dcun1d4, Usp9x, Lamb2, Rnf2, Cops4, Myo9b, Sec22b, Orc3, Acd, Cgas, St13, Slc15a4, Gys2, Supt5, Stk24, Atp5pb, Ptpn7, Emsy,
Ciz1, Trappc10, Cpsf7, Chchd3, Azin1, Cpeb2, Tmem168, Psmd3, Pnrc2, Cog5, Snx27, Dnajb11, Myof, Baz1b, Fancm, Pelp1, Cd93, Trim27, Galm, Zfp708, Phactr2, Stard4, Znrf2, Prepl, Xpo4,
Adcy7, Pdzd8, Mcm9, Ddx42, Bcl6, Limch1, Micos10, Vegfa, Ddx46, Cd48, Ect2, Baz1a, Fnip1, Plekha7, Tmc6, Lrch1, Sf3b1, Supt7l, Atxn10, Ccr5, Rimoc1, Zfp263, Zfp707, Fanci, Kif1c,
Ctsc, Szrd1, Mtif2, Hexa, Top2b, Ubap1, Apof, Prg4, Jpt1, Stk4, Prkar2a, Irf2, Smyd5, Iqgap2, Gtf2b, Rab12, Arrdc1, Tmem68, Jak3, Sorbs1, Smarcc1, St8sia4, Ifi204, Matr3, Sqor,
Ogt, Mvp, Dcaf12, Syngr2, Stradb, Tent4a, B4galt5, Lat, Tubb5, Wdr3, Cdc123, Chsy1, Fbxo28, Ets1, Rhot1, Lyn, Ireb2, Tmem161b, Rnf34, Ago2, Gtf2a1, Prkcq, Zfp958, Slk, Rbm38,
Dnajc21, Slc40a1, Fen1, Prpf18, Gstp3, Ngly1, Dele1, Lhfpl2, Hipk2, Ddx5, Jak1, Hnrnpul1, Gm49394, Gzma, Stk39, Rbpms, Med23, Tasor, Qdpr, Sod1, Bora, Lpcat1, Map3k14, Rnf149, Eapp,
Vav3, Mat2a, Akap11, Elovl5, Mlec, Nfkbia, Scml4, Myo5b, Rgs2, Dmd, Vps50, Emc3, Ufsp2, Git1, Ankrd17, Dnajb4, Cd59a, Anxa5, Mbip, Llgl1, Cop1, Sos1, Smurf2, Ctla4, Cacul1,
Rev3l, Copb1, Kansl3, Mcm6, Atp6v1a, Mtmr4

Targets supported by HITS-CLIP, Microarrays (3):
Dvl3 Notch1 Serpinf2

Targets supported by HITS-CLIP, qCLASH (21):
- Fhip2a (FHF complex subunit HOOK interacting protein 2A)
- Tomm70a (translocase of outer mitochondrial membrane 70A)
- Epg5 (ectopic P-granules 5 autophagy tethering factor)
- Espl1 (extra spindle pole bodies 1, separase)
- Vkorc1l1 (vitamin K epoxide reductase complex, subunit 1-like 1)
- Tnks2 (tankyrase, TRF1-interacting ankyrin-related ADP-ribose polymerase 2)
- Ankrd44 (ankyrin repeat domain 44)
- Ythdf3 (YTH N6-methyladenosine RNA binding protein 3)
- Ncstn (nicastrin)
- Dhrs11 (dehydrogenase/reductase 11)
- Cd69 (CD69 antigen)
- Riok1 (RIO kinase 1)
- Sesn2 (sestrin 2)
- Rock2 (Rho-associated coiled-coil containing protein kinase 2)
- Nup50 (nucleoporin 50)
- Chuk (conserved helix-loop-helix ubiquitous kinase)
- Phf10 (PHD finger protein 10)
- Cic (capicua transcriptional repressor)
- Gmfb (glia maturation factor, beta)
- Ppp6c (protein phosphatase 6, catalytic subunit)
- Tmem131 (transmembrane protein 131)

Targets supported by Microarrays (60):
- 1700129C05Rik (RIKEN cDNA 1700129C05 gene)
- 4930544G11Rik (RIKEN cDNA 4930544G11 gene)
- Abcg8 (ATP binding cassette subfamily G member 8)
- Acp7 (acid phosphatase 7, tartrate resistant)
- Adamts18 (ADAM metallopeptidase with thrombospondin type 1 motif 18)
- Alg8 (ALG8 alpha-1,3-glucosyltransferase)
- Arg1 (arginase, liver)
- Capn11 (calpain 11)
- Cer1 (cerberus 1, DAN family BMP antagonist)
- Cftr (CF transmembrane conductance regulator)
- Cmya5 (cardiomyopathy associated 5)
- Defa25 (defensin, alpha, 25)
- Ermn (ermin, ERM-like protein)
- Fxyd1 (FXYD domain-containing ion transport regulator 1)
- Gab3 (growth factor receptor bound protein 2-associated protein 3)
- Galnt5 (polypeptide N-acetylgalactosaminyltransferase 5)
- Gcm1 (glial cells missing homolog 1)
- Hcrtr2 (hypocretin (orexin) receptor 2)
- Hey1 (hairy/enhancer-of-split related with YRPW motif 1)
- Irag2 (inositol 1,4,5-triphosphate receptor associated 2)
- Irgm2 (immunity-related GTPase family M member 2)
- Isg15 (ISG15 ubiquitin-like modifier)
- Kcnh7 (potassium voltage-gated channel, subfamily H (eag-related), member 7)
- Kif1a (kinesin family member 1A)
- Klk1b9 (kallikrein 1-related peptidase b9)
- Lipn (lipase family member N)
- Lrrn2 (leucine rich repeat protein 2, neuronal)
- Lzts3 (leucine zipper, putative tumor suppressor family member 3)
- Mageb5 (MAGE family member B5)
- Mak (male germ cell-associated kinase)
- Oas1f (2'-5' oligoadenylate synthetase 1F)
- Oas2 (2'-5' oligoadenylate synthetase 2)
- Or2n1b (olfactory receptor family 2 subfamily N member 1B)
- Or4a70 (olfactory receptor family 4 subfamily A member 70)
- Or4d10 (olfactory receptor family 4 subfamily D member 10)
- Or51b17 (olfactory receptor family 51 subfamily B member 17)
- Pinx1 (PIN2/TERF1 interacting, telomerase inhibitor 1)
- Pln (phospholamban)
- Pmfbp1 (polyamine modulated factor 1 binding protein 1)
- Pnma2 (paraneoplastic antigen MA2)
- Prm2 (protamine 2)
- Ptk7 (PTK7 protein tyrosine kinase 7)
- Rhox4g (reproductive homeobox 4G)
- Rhox9 (reproductive homeobox 9)
- Rnf25 (ring finger protein 25)
- Rtp4 (receptor transporter protein 4)
- Serpinb9g (serine (or cysteine) peptidase inhibitor, clade B, member 9g)
- Slc16a7 (solute carrier family 16 (monocarboxylic acid transporters), member 7)
- Slc39a5 (solute carrier family 39 (metal ion transporter), member 5)
- Spdye4b (speedy/RINGO cell cycle regulator family, member E4B)
- Sult1b1 (sulfotransferase family 1B, member 1)
- Tas2r110 (taste receptor, type 2, member 110)
- Tcstv5a (Tcstv family member 5A)
- Tmc1 (transmembrane channel-like gene family 1)
- Trim30d (tripartite motif-containing 30D)
- Trim80 (tripartite motif-containing 80)
- Usp18 (ubiquitin specific peptidase 18)
- Vmn1r185 (vomeronasal 1 receptor 185)
- Vmn1r39 (vomeronasal 1 receptor 39)
- Vmn2r25 (vomeronasal 2, receptor 25)

Targets supported by qCLASH (16):
Atg2a, Btg2, Cdin1, Grap, H2-T27, Kntc1, mt-Cytb, Pip5k1c, Ppp1r12c, Rnf225, Rpl4, Spryd4, Tmem38b, Wdr11, Xylb, Zfp36l2
